Organism: Rattus norvegicus
Source: Gene Ontology annotations
Aspect: biological process
Evidence codes: ISO sequence orthology

Genes annotated directly (2):
- Foxp1 (forkhead box P1): acts upstream of or within, ISO
- Foxp4 (forkhead box P4): acts upstream of or within, ISO

Further genes annotated to more specific terms (5):
- Agr2 (anterior gradient 2, protein disulphide isomerase family member)
- Ascl1 (achaete-scute family bHLH transcription factor 1)
- Cmtm6 (CKLF-like MARVEL transmembrane domain containing 6)
- Hoxa5 (homeo box A5)
- Spdef (SAM pointed domain containing ets transcription factor)

GO term: lung secretory cell differentiation
The process in which a relatively unspecialized cell acquires specialized features of a lung secretory cell. A lung secretory cell is a specialized epithelial cell of the lung that contains large secretory granules in its apical part.
Identifier: GO:0061140
Parent terms: is a lung epithelial cell differentiation
Child terms with annotated genes: lung goblet cell differentiation (4); lung neuroendocrine cell differentiation (1)
